Organism: Mus musculus
Source: RegNetwork

Targets (839):
Hnrnpa2b1, Trip10, Xrn2, Nisch, Zfp362, Txlng, Fkbp5, Atp6v1a, Six6, Caprin1, Hnrnpa1, Tmem87a, Actr2, Aqp11, Baz2a, Ppp1r12c, Nap1l3, Xpo7, Samd8, Kl, Chmp7, Lrrfip2, Tspan5, Cask, Pcdha6,
Sipa1l2, Zfp592, Helz, Nxph1, Col12a1, Vstm2a, Ppp2r1a, Gorasp2, Ubap1, Tram1, Dclk1, Mob4, Kcnc4, Csf2, Sesn1, Ptprd, Tcaim, Rfx2, Ifnk, Ip6k1, Kcnip1, Ptprj, Crk, Cldn2, Rsrc2,
Tmem150a, Lnpep, Gigyf1, Rnf138, Alyref, Asf1b, Crtac1, Kif5c, Bag5, Atp7a, Fnbp1l, Adrb2, Mtfr1l, Pcbp4, Fam219b, Ccnd1, Tfap2a, Tpt1, Raf1, Hectd4, Gpr137, Abcg4, Tsc22d2, Psmd14, Lrp6,
Syde2, Abtb2, Slc20a2, Dcp1a, Sik1, Smad2, Reck, Ret, Erc2, Socs6, Polq, Eya1, B3galt1, Sec24a, Dhdds, H3f3a, Lin28b, Necab3, Axin2, Vma21, Sgk1, Ttc14, Whr1, Ubxn10, P4htm,
Nebl, Pip4p1, Srpra, Nrarp, Ube4b, Bicd1, B4galt1, Lurap1l, Akap9, Cfap45, Dcbld2, Usp9x, Ppig, Ubr4, Atxn7l3, Cdca4, Phip, Tmem87b, Top2a, Pak5, Plpp3, Arid1b, Slc35g1, Akap7, Etfrf1,
G0s2, Fam91a1, Ankrd13b, Wdtc1, Tcim, Tab3, Enpp2, Zfp326, Ghr, Slc4a7, Gnai3, Snx16, Wipf1, Adgrl2, Pi4kb, Hs3st3b1, Eif4b, Bcl7a, Cops7b, Samd10, Ube2v1, Bcr, Treml1, Prdm4, Csnk2b,
Med13, Cdk12, Rbbp6, Ppp6c, Cpd, Gga2, Crtc3, Zfp46, Phf21a, Styx, Siah1a, Zrsr2, Eda, Pcdha1, Kcna1, Plxna2, Pcdha3, Borcs6, Per2, Zfp148, Gm5460, Chd5, 4930517O19Rik, Setd3, Pnma3,
Hira, Phf20, Rsf1, Pex5, Hmga1, Rfx5, Ttll5, Cnih2, Clspn, Cobll1, Rapgef2, Ciapin1, Golga1, Myo1c, Sox6, Fbxl2, Arid4b, Rasl12, Clasrp, Cbx6, Mapkap1, Tex26, Arhgef9, Armcx6, Tacstd2,
Colq, Kcnc1, Xpr1, Rnf125, Nup58, Cd59a, Ddx3x, Wnk3, Slc12a2, Zbtb34, Bri3, Reln, Usp14, Pikfyve, Rubcnl, Chga, Vwc2l, Pcdha8, Rab4b, C1ql3, Cul2, Dolpp1, Cdv3, P4ha2, Fermt2,
Rassf2, Rtn1, Map2k1, Hsd17b7, Sema6d, Ywhah, Hipk1, Sms, Wee1, Pkib, Pdap1, Acsl4, Otud7b, Vat1, Peli2, Cbx4, Arhgdia, Kcnj2, Pskh1, Mllt6, Tmem33, Nat8l, Zfp532, Slc6a11, Bckdk,
Scd1, Selenoi, Wasl, Mapk9, Clock, Mnt, Smad3, Ficd, BC018242, Ppp2r5c, Pecam1, Man2a1, Epha7, Cdc42ep2, Cnn1, Zfx, Sdf2, Chek1, Arf3, Cd164, Jade2, Zbtb44, Ski, Ankib1, Krit1,
Abl2, Slc7a3, Tmem74b, Cacul1, Calm1, Plrg1, Dll1, Gse1, Dcaf7, Luzp1, Gcc2, Fam171a2, Zbtb39, Noazfp, Irf2bpl, Lats1, Rictor, Speer4a1, Ppp1r11, Otud4, Rapgef1, Spryd3, Usp7, Hycc1, Fbxo21,
Bfar, 5031410I06Rik, Ccdc28a, Safb2, Sirt1, Sox5, Elmod1, Suz12, Epb41l4b, Stox2, Csrnp2, Lyzl4, Elmo2, Adamts5, Rtf1, Rpl29, Otx1, Atg9a, Baiap2, Lrp2, Ogt, Cdk17, Pafah1b1, Tut7, Il25,
Bptf, Hoxa10, Csde1, Mob3b, Lrig2, Ccne1, Tfg, Capn6, Hapstr1, Syt4, Txnrd3, Vamp8, Casr, Ippk, Sema3a, Ccnd3, Shroom1, Tacc1, Lage3, 4932415M13Rik, Phlpp2, Snca, Sptbn2, Lipe, AW549877,
Pcsk5, Btg2, Atp2b2, Nckipsd, Plch2, Rnf43, Bloc1s6, Tll1, Tasp1, Fbxl20, Ist1, Omg, Gpr174, Get3, Zfp106, Speer4d, Rab14, Btaf1, Crebl2, Nfatc3, Pcdha5, Serbp1, Zbtb9, Slitrk6, Myadm,
Ywhaq, Zyx, Wnt7a, Lsm11, Gadl1, Shoc2, Kbtbd2, Pacc1, Qki, Ric8a, Stxbp5, Ak4, Odz2, Usp12, Icmt, Amotl2, Vegfa, Nup50, Nfyb, Ehhadh, Acvr2a, Osbpl7, Pcdha12, Pcdha11, Ppm1a,
Lonrf3, Retreg2, Armcx2, Tmcc1, Fgfr1, Wnt8a, Rassf8, Slc6a4, Tle4, Ppm1e, Ptchd1, Arl2, Dixdc1, Jarid2, Nlgn1, Zfp512, Cacna1e, Dop1a, B4galt7, Pdia6, Smad7, Nr1d2, Pld3, Sh3gl2, Septin11,
Olfm3, Git1, Pcdha7, Tbpl1, Fstl1, Stx1a, 4930503L19Rik, Gpn1, Arl3, Pcdha2, Polr3f, Rspo3, Tbl1xr1, Ngrn, Dctn5, Bcl2l2, Runx1t1, Oas1g, AU022751, Map3k4, Esrrg, Ppp2r1b, Rnf24, Atp1b4, Tspyl2,
Tmem121b, Wap, Atxn7l3b, Nf2, Bcl2, Agps, Kdm3b, Capza3, En2, Pcdhac2, Ube2j1, Apln, Bag4, Slc4a4, Vps33b, Fosl2, Smad5, N4bp1, Uhmk1, Pip4p2, Rab9b, Tbp, Myo5b, Desi1, Ktn1,
Arl8b, Dcaf5, Ezh1, Snx27, Nudt7, Slc25a22, Zbtb43, Fastk, Klc2, Mink1, Bcl11a, Tada1, Ccnjl, Myt1l, Spry4, Arhgap35, Myb, Dsel, Plekhh1, Vav2, Plaur, Zswim3, Phkb, Sil1, Vps37c,
Ccn4, Epha1, Umod, Smurf1, Tbx21, Ccnt2, Zfp654, Pafah1b2, Smg7, Vapb, Furin, Rarb, Klhl18, Ap2a1, Hdgf, Kif17, Sall4, Tmem14a, Tshz1, Amotl1, Zfhx3, Islr, Cpeb2, Scn8a, Tnfaip1,
Angel2, Tex14, Lamc2, Mapre1, Ypel3, Ttpal, Mlycd, Calcr, Trp53inp2, Irak2, Isoc1, Cd28, Wbp11, Zkscan1, Fhip2b, Rnf111, Rs1, Tnrc6b, Zcchc2, Nufip2, BC003266, Slc2a3, Ccdc160, Gskip, Bdnf,
Itgb4, Cdk6, Marveld2, Foxp2, Nos1, Cldn12, Ptprr, Eif3a, Sall1, E2f7, Pcdh15, Cd200r1, Zfp868, Six4, Lcorl, Bmx, Ago4, Nudt4, Ell, Mfn2, Kmt2c, Fam78b, Fpgs, Dph3, Mtmr4,
Pisd, Sestd1, Esrra, Arhgap20, Vamp1, Cc2d1b, Spag7, Crkl, Katnb1, Nav1, Hbp1, Kmt2a, Dll4, Ubfd1, Rbm6, Eif2b5, Sinhcaf, Atxn2, Tfap2d, Nrxn1, Insr, Etv3, Cpne1, Fsd1, Cadm1,
Ddx1, Tppp3, Stxbp1, Nol4l, Adamts18, Ythdc1, Pthlh, Cdc25a, Nol4, Med26, Ankfy1, Adss, Dcun1d4, Zfp300, Zfp275, Mms22l, Emx1, Kdr, Ppfia2, Dyrk1b, Pcdha9, Ash1l, Kpna1, Kif1b, Mtmr3,
Seh1l, Lrig1, Ica1, Tmed8, Acox1, Elac1, Zfhx4, Rad23b, Dtna, Pbx3, Frmpd1, Ctr9, Fryl, Ihh, Atmin, Pid1, Htr4, Peli3, Tgfbr3, Ccnd2, Lmod1, Trim2, Aftph, Itpr1, Ranbp3,
Pik3r1, Ddx19b, Tgif2, Bmpr1a, Slc4a8, Dlst, Neo1, Csf1, Mbd3l1, Mmd, Rasgef1b, Pcdha4, Cab39, Pwwp2b, Ube2ql1, Dlk1, Pdcd4, Kcnab1, Cops2, Pim1, Traf3, Zmat3, Pck1, Hus1, Odz3,
Carm1, Amer1, Cops7a, Clpsl2, Mylk, Praf2, Ky, Pla2g15, Lalba, Mphosph9, Ssh3, Tlk1, Hgf, Cntnap1, Rnf144b, Cdh17, Plpp1, Ubl5, Fbxo27, Pappa2, Tmem154, Pcdh17, Faim, Supt16, Prrc2c,
Sel1l3, Parvb, Lrrn3, Aatk, Slc39a10, Shcbp1, Nsmf, 1700025G04Rik, Lrrc58, Cpeb3, Cd40, Slc41a2, Itga10, Braf, Snrk, Stradb, Has2, Lats2, Ahcyl2, Nectin1, Cbx5, Srrm4, Fktn, Gpatch8, Rlim,
Nup210, Phf19, Btrc, Mapk1ip1l, Trabd2b, Slc30a3, Cdc27, Wapl, Llgl2, Adissp, Akt3, Chd6, Phf13, 5430421N21Rik, Trim35, Dvl2, Rnf10, Rsbn1, Ptpn4, Kdsr, Cdc37l1, Psme3, Cdk5r1, Atp11c, E2f3,
Prkg1, Onecut2, Wdr47, Scg5, Nup188, Hoxa3, Dnajc25, Rad51d, Nrbp1, Mknk1, Rgp1, Sptlc1, Chordc1, Tuba1a, Grm7, Sh3bgrl2, Kctd8, Sp140, Fmnl3, Gpr63, Abhd13, Dmtf1, Npr2, Tarbp2, Slc13a3,
Rassf5, Kif21a, Taf15, Fam110b, Smyd5, Spty2d1, Cnot1, Cd2ap, Litaf, Epas1, Inpp5j, Hnrnpl, Pi4k2b, Pcdha10, Crem, Ppm1d, Ipo7, Erlin2, Prkar2a, Garem1, Ap3b1, Wwp1, Sobp, Pnpla6, Extl3,
Hspa4l, Kcnc2, Cds2, Pex13, Otub1, Siah1b, Bicd2, Zfp449, Bace1, Zcchc3, Slc25a37, Nfkb1, Zer1, Lhfpl4, Cluh, Aff4, Pth, Cep152, Il7r, Zmym2, Wnt3a, Entpd7, Zfp622, Il10ra, Rasef,
Ubr3, Unc119b, Snx11, Anks1, Stambpl1, Nectin3, Pappa, Pcdhac1, Ppp1r16b, Ca14, Gpc6, Usp25, Ralgps2, Spen

Regulator: mmu-miR-195a-5p
